# increased mean corpuscular hemoglobin

Organism: Rattus norvegicus
Source: Rat Genome Database, Mammalian Phenotype annotations

greater than the average levels of hemoglobin contained in an erythrocyte

Genes whose perturbation gives this phenotype (1):
- Ahr (aryl hydrocarbon receptor): PMID:23859880

Identifier: MP:0005561
Synonyms: high MCH; high mean corpuscular haemoglobin; high mean corpuscular hemoglobin; hyperchromia; increased MCH; increased mean corpuscular haemoglobin
Parent terms: is a abnormal mean corpuscular hemoglobin
